Organism: Homo sapiens
Source: Harmonizome dataset PFOCR Pathway Figure Associations 2024
Set type: pathway
Association: protein-pathway associations extracted from figures in published literature
Measurement: association by literature curation

Genes (14):
CD34, FPGT, GAL, GALE, GALM, GALT, GCK, GFPT1, GMPPA, GNE, GPI, KY, MPI, NAGK

Set: PMC1297640__F1
Systems and molecular complexity in glycobiology (Pathway Figure Optical Character Recognition, )
Study: PMC1297640
Link: https://pfocr.wikipathways.org/figures/PMC1297640__F1.html
